Set: monounsaturated
Species: Homo sapiens
Database: Harmonizome dataset GeneRIF Biological Term Annotations
Set type: biological term
Association: gene-biological term associations from literature-supported statements describing functions of genes
Measurement: association by literature curation

Genes (18):
FAAH LEP PPARG LIPC ALB LDLR ELOVL1 APOB LEPR ADIPOQ PON1 PPARA UCP3 SCD CASP9 CNR1 PPARD FASLG
